Organism: Caenorhabditis elegans
Source: WormEnrichr library GO Cellular Component AutoRIF
Set type: genes linked to the term through PubMed papers that mention both

Genes (31):
- brd-1 (BRCA1-associated RING domain protein 1)
- pyr-1 (Glutamine-dependent carbamoyl-phosphate synthase)
- sgo-1 (Shugoshin)
- syp-3 (Synaptonemal complex protein 3)
- set-17 (Histone-lysine N-methyltransferase set-17)
- lig-4 (DNA ligase IV)
- ulp-1 (Sentrin-specific protease)
- dpy-28 (Condensin complex subunit 1)
- rha-2 (Putative ATP-dependent RNA helicase rha-2)
- smo-1 (Small ubiquitin-related modifier)
- W08E12.2 (Chorion class high-cysteine HCB protein 12-like)
- vep-1 (Myb-like domain-containing protein)
- Y87G2A.2 (Acyl-coenzyme A thioesterase 8)
- him-6 (RecQ-like DNA helicase blm-1)
- smc-3 (Structural maintenance of chromosomes protein 3)
- rml-5 (NAD(P)-bd_dom domain-containing protein;NAD(P)-binding domain-containing protein)
- htp-3 (HORMA domain-containing protein)
- C53H9.2 (Large subunit GTPase 1 homolog)
- dhcr-24 (Delta(24)-sterol reductase;Delta(24)-sterol reductase homolog dhcr-24)
- brc-1 (Breast cancer type 1 susceptibility protein homolog;RING-type E3 ubiquitin transferase BRCA1)
- klp-7 (Kinesin-like protein)
- idpp-12 (Intrinsically Disordered Protein, expressed in Pharynx)
- Y47G6A.19 (Zinc carboxypeptidase A 1)
- Y47G6A.18 (Golgi phosphoprotein 3 homolog sauron)
- xpf-1 (DNA repair endonuclease XPF)
- ceh-18 (Homeobox protein ceh-18;POU domain protein)
- rad-51 (DNA repair protein RAD51 homolog)
- wapl-1 (WAPL domain-containing protein;Wings apart-like protein homolog 1)
- cosa-1 (Cyclin N-terminal domain-containing protein)
- W09C3.4 (putative DNA-directed RNA polymerase III subunit RPC6)
- hus-1 (Checkpoint protein)

Gene list: chromosome (GO:0005694)
